# gamma-catenin binding

Organism: Macaca mulatta
Source: Gene Ontology annotations
Aspect: molecular function
Evidence codes: IBA biological aspect of ancestor; IEA electronic annotation

Binding to catenin complex gamma subunit.

Genes annotated directly (3):
- APC2 (APC regulator of WNT signaling pathway 2): enables, IBA
- APC (APC regulator of WNT signaling pathway): enables, IBA; IEA
- DSG1 (desmoglein 1): enables, IBA; IEA

Genes annotated directly: enables, IEA (8):
- CDH1 (cadherin 1)
- CDH2 (cadherin 2)
- CTNNA1 (catenin alpha 1)
- LEF1 (lymphoid enhancer binding factor 1)
- PTPRJ (protein tyrosine phosphatase receptor type J)
- PTPRK (protein tyrosine phosphatase receptor type K)
- PTPRT (protein tyrosine phosphatase receptor type T)
- TCF7L2 (transcription factor 7 like 2)

Identifier: GO:0045295
Synonyms: plakoglobin binding
Parent terms: is a protein binding
